organism starvation hypersensitive WBPhenotype:0000457
Caenorhabditis elegans, WormEnrichr library Phenotypes WormBase 2018

Set type: genes associated with a phenotype

Genes (20):
- K08A8.8 (ncRNA)
- R13H8.3 (ncRNA)
- 21ur-8828 (ncRNA)
- mek-1 (Dual specificity mitogen-activated protein kinase kinase mek-1)
- scl-1 (SCP domain-containing protein)
- cep-1 (Transcription factor cep-1)
- ire-1 (Serine/threonine-protein kinase;non-specific serine/threonine protein kinase)
- daf-16 (Forkhead box protein O)
- lin-35 (Retinoblastoma-like protein homolog lin-35)
- gpb-2 (Guanine nucleotide-binding protein subunit beta-2)
- lgg-1 (Protein lgg-1)
- glf-1 (Amine oxidase domain-containing protein)
- hsp-4 (Endoplasmic reticulum chaperone BiP homolog;Heat shock 70 kDa protein D)
- nhr-49 (NR LBD domain-containing protein;Nuclear hormone receptor family member nhr-49)
- K08A8.4 (ncRNA)
- daf-18 (Phosphatidylinositol 3,4,5-trisphosphate 3-phosphatase and dual-specificity protein phosphatase daf-18)
- R13H8.5 (ncRNA)
- atg-18 (Autophagy-related protein 18)
- lgg-2 (Protein lgg;Protein lgg-2)
- 21ur-15611 (ncRNA)
